Organism: Homo sapiens
Source: Harmonizome dataset GeneRIF Biological Term Annotations
Set type: biological term
Association: gene-biological term associations from literature-supported statements describing functions of genes
Measurement: association by literature curation

Genes (13):
VEGFA, S100A4, LGALS1, NTN1, MAPK8, TGFB3, TOM1L1, TERT, NFKB1, TGFB1, MAPK9, EPHB2, TNFSF10

Gene set: xenografted
